# nucleoside:proton symporter activity

Organism: Escherichia coli K-12
Source: Gene Ontology annotations
Aspect: molecular function
Evidence codes: IBA biological aspect of ancestor; IDA direct assay; IEA electronic annotation

Enables the transfer of a solute or solutes from one side of a membrane to the other according to the reaction: nucleoside(out) + H+(out) = nucleoside(in) + H+(in).

Genes annotated directly (2):
- nupC (nucleoside:H(+) symporter NupC): enables, IDA PMID:14668133; IBA
- nupG (nucleoside:H(+) symporter NupG): enables, IDA PMID:15513740; IEA

Identifier: GO:0015506
Synonyms: nucleoside:hydrogen ion symporter activity; nucleoside:hydrogen symporter activity
Parent terms: is a nucleoside transmembrane transporter activity; is a solute:proton symporter activity
